Organism: Homo sapiens
Source: KEA3, PhosphoNetworks.rawKSI library
Content: substrates found on protein microarrays (PhosphoNetworks)

Substrates (15):
ZNF485, LMX1B, CCT4, LHX4, PLG, CSRP3, NUAK1, ZNF221, WDR45B, MAPK1, HCLS1, CLK1, EXOSC7, CHEK2, INHBB

Kinase: MAP2K3 (mitogen-activated protein kinase kinase 3)
